Organism: Mus musculus
Source: PathWhiz, Enrichment Map gene sets
Note: members projected from human orthologs

Genes (21):
Acat2, Cyp51, Dhcr24, Ebp, Fdft1, Fdps, Ggps1, Hmgcr, Hsd17b7, Idi1, Lipa, Lss, Msmo1, Mvd, Mvk, Nsdhl, Pmvk, Sc5d, Soat1, Sqle, Tm7sf2

Pathway: Lysosomal Acid Lipase Deficiency (Wolman Disease)
Identifier: PW000099
